PD071054
Homo sapiens, Probes & Drugs

Targets (13):
- ADRA1A (adrenoceptor alpha 1A): biochemical pActivity 7.92
- ADRA1B (adrenoceptor alpha 1B): biochemical pActivity 7.92
- ADRA1D (adrenoceptor alpha 1D): biochemical pActivity 7.92
- CYP1A2 (cytochrome P450 family 1 subfamily A member 2): biochemical pActivity 4.4
- CYP2C19 (cytochrome P450 family 2 subfamily C member 19): biochemical pActivity 5.0
- CYP2C9 (cytochrome P450 family 2 subfamily C member 9): biochemical pActivity 5.4
- DRD2 (dopamine receptor D2): biochemical pActivity 6.31
- HTR1A (5-hydroxytryptamine receptor 1A): biochemical pActivity 8.19
- HTR2A (5-hydroxytryptamine receptor 2A): biochemical pActivity 5.82
- HTR7 (5-hydroxytryptamine receptor 7): biochemical pActivity 7.05
- KMT2A (lysine methyltransferase 2A): biochemical pActivity 4.4
- LEF: biochemical pActivity 4.9
- MEN1 (menin 1): biochemical pActivity 4.4
